microRNA set: P02776 Serine glycine biosynthesis
Species: Mus musculus
Database: miEAA, miRWalk Pathways mature

microRNAs (2):
- mmu-miR-30e-5p
- mmu-miR-34b-5p
